# metal ion transmembrane transporter activity

Organism: Candida dubliniensis CD36
Source: Gene Ontology annotations
Aspect: molecular function
Evidence codes: IEA electronic annotation

Enables the transfer of metal ions from one side of a membrane to the other.

Genes annotated directly: enables, IEA (11):
ALR1, CD36_12830, CD36_16960, CD36_41000, CD36_80360, MNR2, MRS2, SMF12, SMF3, ZRT101, ZRT2

Further genes annotated to more specific terms (10):
- FTH2 (Fth2p)
- FTR1 (high-affinity iron permease)
- FTR2 (Ftr2p)
- TRK1 (Trk1p)
- CD36_19320 (uncharacterized protein)
- FLC2 (flavin adenine dinucleotide transporter)
- CD36_24640 (uncharacterized protein)
- FTH1 (Fth1p)
- HAK1 (Hak1p)
- ENA2 (Na(+)-exporting P-type ATPase)

Identifier: GO:0046873
Parent terms: is a monoatomic cation transmembrane transporter activity
Child terms with annotated genes: potassium ion transmembrane transporter activity (3); calcium ion transmembrane transporter activity (1); magnesium ion transmembrane transporter activity (3); transition metal ion transmembrane transporter activity (5)
